Transcription factor: HOXD13 (homeobox D13)
Species: Homo sapiens
Database: ChEA3 tissue library, prostate
Content: genes co-expressed with the factor in samples of this tissue

Co-expressed genes (300):
EVX2, SLC14A1, CPA6, FOXQ1, FGFR2, MYZAP, CDH22, KRT15, KLF5, TMEM43, HSPB8, RGCC, SMCO2, STOM, CD55, TCEAL2, SLC20A2, IL13RA2, LAYN, VWA5A, HBEGF, SOX7, HOXD12, WFDC2, SULT2B1,
VSIG2, CLIC6, LIPM, GALNT5, ZBTB7C, PHF11, CEACAM1, CD40, CAMK1G, ITGA2, TMEM35A, NPR2, TACSTD2, IRF2, NDRG2, CD59, DUOXA1, MPZL2, NFE2L2, PGM5, SLC25A28, IFNGR1, ITGB8, CLDN1, DHRS9,
TCF21, LGALS3, PCP4, PGAP4, CRYAB, ETS2, RARB, STING1, SGPP2, RAD51AP2, SPART, EDN1, TRIM29, RP11-62J1.3, NFKB1, PDLIM4, NR1D1, CYP27A1, CPXM1, IL2RG, TNFRSF21, ROR2, GABRE, HOXD10, OSR2,
RRAS, GATA3, RP11-136F16.2, FBXW10B, IFNE, PPP4R4, SCGB1A1, HAS2, ACTC1, RPL17P11, KCNK1, PPP2CB, LYLDT1, TPT1, STAT5A, ECRG4, DCN, MMP7, AC016831.3, INPP1, RP3-389A20.5, CXorf65, SPRY2, MET, VSNL1,
DDX47, LMO2, TRAF1, FBXO7, GPRC5B, MASP1, CXCL17, MAPK6P3, ISL1, GCLM, ISCU, SERPINB2, MMP3, PITPNB, FLRT3, IFNA22P, RP6-99M1.1, OGN, FXYD1, VGLL1, RPL7P25, CXCL16, GCSAM, AC114812.10, TMPRSS11A,
FHL2, KCNQ5, CDC42EP4, AC016831.5, PSMB10, WNT5B, ATP2B4, GAPDHP49, KRT23, RP11-247I13.6, SNAI2, MACC1, BMP2, DRD1, PAGE4, PARM1, WARS1P1, SERTAD2, SPOCK3, ELF1, BMP4, CYP4F12, BEX4, HSPD1P21, KRTAP3-1,
TNFAIP3, KLK10, TMPRSS11D, SLC16A5, RP11-15J10.1, LPAR6, PKMP3, ITM2B, BMS1P13, EYA2, SPARCL1, SACK1B, CFD, BACH2, CHCHD2P11, PPTC7, RAP2B, C3orf52, GADD45A, GGT6, RPS2P44, GAREM1, SBDS, RP11-640B6.1, ACTA2,
PRDM1, APOL1, HMGN1P17, KRT13, ARL14, RARRES1, ACVR1, LITAF, MFAP4, IFNA1, IFNGR2, GPX2, SERPING1, ZNF185, CYB5R2, TPM2, TIMP3, DSTN, VN1R11P, PLAAT4, MAST4, TPM4, PLCXD2, NGDN, TMBIM1,
NLGN3, NIPAL4, CES1, PHYHIP, EPHX3, SMAD3, SNX9, RNASE7, OR2A3P, ARMCX1, LHFPL7, RP11-462B18.3, RPL23AP55, UGT1A5, ANO6, NTN4, SYNDIG1, EFEMP2, RUNX2, BMAL2, CEACAM5, CEACAM6, M6PR, AC013444.1, RP11-385D13.1,
IFITM3, TIAM1, SLC24A3, SYF2P2, IFNWP2, FZD1, NAV2, IRAK2, SGCA, RP11-697G4.4, RP11-314N13.10, CCL23, KLF4, SLC9C1, AC005105.2, TAB2, MUC4, MAOB, RASL12, GRHL1, ARMCX2, BCL11A, ETV6, DEFB1, RPL36AP33,
CCL2, BMP7, GJA1, DST, NRG1, ABI1, LCN2, FAS, RNF185, KRT4, OTUD4, IL23A, UNC50, CDKN1C, VILL, CTDSP2, RAB9A, CCL7, ADIRF, CLCA4, ACTG2, ZNF165, DSC3, SCARA3, MRAP2,
RAPGEFL1, C1R, ASB2, TENT5A, AKIRIN2, KLK11, LIMS2, PCDHGC3, RP11-113K21.3, HLA-E, NLRP7, MYO1B, CASP7, ATP6V0E1, CNN1, CHRDL1, NYNRIN, YWHAQP6, IFNA20P, SH3BGRL, ITGA6, PHF1, RAC1, B3GNT3, CYP4F11
